insect tracheal system
Homo sapiens, Harmonizome dataset TISSUES Text-mining Tissue Protein Expression Evidence Scores

The respiratory system of insects that consists of internal airfilled tubes. (BRENDA Tissue and Enzyme Source Ontology, BTO_0003870)

Set type: tissue
Association: protein-tissue associations from automated text-mining of biomedical literature
Measurement: association by text-mining

Genes (54):
FIBP, STAM, SPRY1, FGF1, GALNT12, TAAR8, SRF, AOPEP, LGALS4, CUL2, MAP4K2, NINJ1, MSN, FMN1, PLPP3, FGFR2, CUL5, RNF31, SDCBP, ADGRV1, CNTNAP1, NDUFA1, ASIC2, NME1, NOTCH1,
MB, LPP, MYL12A, MYOCD, CYCS, MMP11, PFN4, HPX, NSF, PFN2, PFN1, HIF1A, MAPK9, MMP1, ATP11A, FSCN1, TYRO3, SDC2, MECOM, KCNJ11, KLF10, ETS1, CADM1, TRIM37, TPO,
PALS1, CDH1, MYLK, PTCH1
